Compound: TC-G 1003
Species: Homo sapiens
Database: Probes & Drugs

Targets (25):
- HTR7 (5-hydroxytryptamine receptor 7): biochemical pActivity 5.66
- HTR1D (5-hydroxytryptamine receptor 1D): biochemical pActivity 6.54
- S1PR1 (sphingosine-1-phosphate receptor 1): cellular pActivity 5.49
- GPR119 (G protein-coupled receptor 119): cellular pActivity 5.38
- GPR183 (G protein-coupled receptor 183): cellular pActivity 5.58
- SLC6A2 (solute carrier family 6 member 2): biochemical pActivity 5.24
- HTR1E (5-hydroxytryptamine receptor 1E): biochemical pActivity 5.24
- ADRA2A (adrenoceptor alpha 2A): biochemical pActivity 6.07
- HTR2A (5-hydroxytryptamine receptor 2A): biochemical pActivity 5.46
- CHRM2 (cholinergic receptor muscarinic 2): cellular pActivity 5.34
- GPR65 (G protein-coupled receptor 65): cellular pActivity 5.54
- DRD5 (dopamine receptor D5): biochemical pActivity 6.0
- ADRB3 (adrenoceptor beta 3): biochemical pActivity 5.55
- TSPO (translocator protein): biochemical pActivity 6.28
- HTR5A (5-hydroxytryptamine receptor 5A): biochemical pActivity 6.07
- FPR1 (formyl peptide receptor 1): cellular pActivity 5.29
- ADRA2C (adrenoceptor alpha 2C): biochemical pActivity 6.07
- AGTR1 (angiotensin II receptor type 1): cellular pActivity 5.44
- SSTR2 (somatostatin receptor 2): cellular pActivity 9.46
- TMEM97 (transmembrane protein 97): biochemical pActivity 5.28
- GPR35 (G protein-coupled receptor 35): cellular pActivity 5.41
- OPRM1 (opioid receptor mu 1): biochemical pActivity 5.25
- ADRA1D (adrenoceptor alpha 1D): biochemical pActivity 5.78
- APLNR (apelin receptor): cellular pActivity 5.47
- DRD3 (dopamine receptor D3): biochemical pActivity 6.38
